# WNK3

Organism: Homo sapiens
Source: Harmonizome dataset Pathway Commons Protein-Protein Interactions
Set type: interacting protein
Association: protein-protein associations from low-throughput or high-throughput protein-protein interaction data
Measurement: association by data aggregation

WNK lysine deficient protein kinase 3. This gene encodes a protein belonging to the 'with no lysine' family of serine-threonine protein kinases. These family members lack the catalytic lysine in subdomain II, and instead have a conserved lysine in subdomain I. This family member functions as a positive regulator of the transcellular Ca2+ transport pathway, and it plays a role in the increase of cell survival in a caspase-3-dependent pathway. Alternative splicing results in multiple transcript variants. [provided by RefSeq, May 2010] (NCBI Entrez Gene Database, 65267)

Genes (37):
- ACACA (acetyl-CoA carboxylase alpha)
- CASP3 (caspase 3)
- CLTC (clathrin heavy chain)
- COBLL1 (cordon-bleu WH2 repeat protein like 1)
- DDX3X (DEAD-box helicase 3 X-linked)
- H2AC12 (H2A clustered histone 12)
- H2AC13 (H2A clustered histone 13)
- H2AC14 (H2A clustered histone 14)
- H2AC19 (H2A clustered histone 19)
- H2AC20 (H2A clustered histone 20)
- H2AC25 (H2A clustered histone 25)
- H2AC4 (H2A clustered histone 4)
- H2AC6 (H2A clustered histone 6)
- H2AC7 (H2A clustered histone 7)
- H2AJ (H2A.J histone)
- H4C6 (H4 clustered histone 6)
- HSPA5 (heat shock protein family A (Hsp70) member 5)
- IRS4 (insulin receptor substrate 4)
- KLHL2 (kelch like family member 2)
- KLHL3 (kelch like family member 3)
- MCCC2 (methylcrotonyl-CoA carboxylase subunit 2)
- NEDD4L (NEDD4 like E3 ubiquitin protein ligase)
- NRF1 (nuclear respiratory factor 1)
- PCCB (propionyl-CoA carboxylase subunit beta)
- RILPL1 (Rab interacting lysosomal protein like 1)
- SCNN1A (sodium channel epithelial 1 subunit alpha)
- SCNN1B (sodium channel epithelial 1 subunit beta)
- SCNN1D (sodium channel epithelial 1 subunit delta)
- SCNN1G (sodium channel epithelial 1 subunit gamma)
- SPIRE1 (spire type actin nucleation factor 1)
- SPTBN1 (spectrin beta, non-erythrocytic 1)
- SPTBN2 (spectrin beta, non-erythrocytic 2)
- TUBB (tubulin beta class I)
- UBC (ubiquitin C)
- UNG (uracil DNA glycosylase)
- WNK1 (WNK lysine deficient protein kinase 1)
- WNK2 (WNK lysine deficient protein kinase 2)

Link: http://www.ncbi.nlm.nih.gov/gene/65267
